Disease: median neuropathy
Species: Homo sapiens
Database: Rat Genome Database disease ontology annotations
Description: Disease involving the median nerve, from its origin at the BRACHIAL PLEXUS to its termination in the hand. Clinical features include weakness of wrist and finger flexion, forearm pronation, thenar abduction, and loss of sensation over the lateral palm, first three fingers, and radial half of the ring finger. Common sites of injury include the elbow, where the nerve passes through the two heads of the pronator teres muscle (pronator syndrome) and in the carpal tunnel (CARPAL TUNNEL SYNDROME).
Identifier: DOID:571
Synonyms: Distal Medial Neuropathies; Distal Medial Neuropathy; Median Nerve Disease; Median Nerve Diseases; Median Nerve Neuralgia; Median Nerve Neuralgias
Parent terms: is a mononeuritis of upper limb and mononeuritis multiplex
Child terms with annotated genes: carpal tunnel syndrome (2)
Evidence codes: ISO sequence orthology

Genes annotated directly (10):
- NRG1 (neuregulin 1): ISO PMID:19296522
- MT2A (metallothionein 2A): ISO PMID:22253198
- MT3 (metallothionein 3): treatment, ISO PMID:22253198
- MT1A (metallothionein 1A): ISO PMID:22253198
- ERBB4 (erb-b2 receptor tyrosine kinase 4): ISO PMID:18845940; ISO PMID:19296522
- ERBB2 (erb-b2 receptor tyrosine kinase 2): ISO PMID:19296522
- NPY (neuropeptide Y): ISO PMID:19456245
- ERBB3 (erb-b2 receptor tyrosine kinase 3): ISO PMID:18845940; ISO PMID:19296522
- MT1F (metallothionein 1F): ISO PMID:22253198
- EGFR (epidermal growth factor receptor): ISO PMID:18845940

Further genes annotated to more specific terms (2):
COMP, TTR
